abnormal melanosome transport
Mus musculus, Mouse Genome Informatics, Mammalian Phenotype annotations of single-gene genotypes

any anomaly in the directed movement of melanosomes into, out of, within or between cells

Identifier: MP:0008834
Parent terms: is a pigmentation phenotype

Genes whose perturbation gives this phenotype (2):
- Ppargc1a (peroxisome proliferative activated receptor, gamma, coactivator 1 alpha): Ppargc1a<tm1Brsp>/Ppargc1a<+> PMID:29925537
- Rab27a (RAB27A, member RAS oncogene family): Rab27a<ash>/Rab27a<ash> PMID:11228153
